alternative oxidase activity
Aspergillus nidulans FGSC A4, Gene Ontology annotations

Catalysis of the oxidation of ubiquinol by diverting electrons from the standard electron transfer chain, transferring them from ubiquinol to oxygen and generating water as the product.

Identifier: GO:0009916
Parent terms: is a oxidoreductase activity, acting on diphenols and related substances as donors, oxygen as acceptor
Aspect: molecular function
Evidence codes: IBA biological aspect of ancestor; IEA electronic annotation

Genes annotated directly (1):
- alxA: enables, IBA; IEA
